mmu-miR-218-5p
Mus musculus, Enrichr library miRTarBase 2017

Set type: experimentally supported targets of a microRNA
Resource: http://mirtarbase.mbc.nctu.edu.tw/

Genes (19):
- Atxn3 (ataxin 3)
- B4galt6 (UDP-Gal:betaGlcNAc beta 1,4-galactosyltransferase, polypeptide 6)
- Bsn (bassoon)
- C12ORF65
- Eno2 (enolase 2, gamma neuronal)
- Fbxl14 (F-box and leucine-rich repeat protein 14)
- Lin28b (lin-28 homolog B)
- Nab1 (Ngfi-A binding protein 1)
- Ntrk3 (neurotrophic tyrosine kinase, receptor, type 3)
- Onecut2 (one cut domain, family member 2)
- Prdm1 (PR domain containing 1, with ZNF domain)
- Rprd1b (regulation of nuclear pre-mRNA domain containing 1B)
- Sh2d1a (SH2 domain containing 1A)
- Sim1 (single-minded family bHLH transcription factor 1)
- Slc8a1 (solute carrier family 8 (sodium/calcium exchanger), member 1)
- Tbc1d8b (TBC1 domain family, member 8B)
- Trappc13 (trafficking protein particle complex 13)
- ZNF449
- ZNF565
